GO term: negative regulation of activin receptor signaling pathway
Species: Xenopus tropicalis
Database: Gene Ontology annotations
Description: Any process that stops, prevents, or reduces the frequency, rate or extent of the activity of any activin receptor signaling pathway.
Identifier: GO:0032926
Synonyms: down regulation of activin receptor signaling pathway; down-regulation of activin receptor signaling pathway; downregulation of activin receptor signaling pathway; negative regulation of activin receptor signalling pathway
Parent terms: is a regulation of activin receptor signaling pathway; is a negative regulation of transmembrane receptor protein serine/threonine kinase signaling pathway
Regulates: negatively regulates activin receptor signaling pathway
Aspect: biological process
Evidence codes: IBA biological aspect of ancestor; IEA electronic annotation; ISS sequence or structural similarity

Genes annotated directly (6):
- cer1 (cerberus 1, DAN family BMP antagonist): acts upstream of or within, IEA
- dand5 (DAN domain family member 5, BMP antagonist): acts upstream of or within, IEA
- fst (follistatin): involved in, IBA
- fstl3 (follistatin like 3): involved in, IBA
- pou5f3.2 (POU class 5 homeobox 3, gene 2): acts upstream of or within, ISS
- pou5f3.3 (POU class 5 homeobox 3, gene 3): acts upstream of or within, ISS
